# frontotemporal dementia and/or amyotrophic lateral sclerosis 2

Organism: Rattus norvegicus
Source: Alliance of Genome Resources disease annotations
Evidence codes: IEA electronic annotation

An amyotrophic lateral sclerosis that has material basis in mutation in the CHCHD10 gene on chromosome 22. It is characterized by adult onset of either frontotemporal dementia and/or amyotrophic lateral sclerosis.

Associated genes (3):
- Chchd10 (coiled-coil-helix-coiled-coil-helix domain containing 10): implicated via orthology, IEA based on CHCHD10 (Hsa), Chchd2 (Dme), MIX17 (Sce)
- Chchd2 (coiled-coil-helix-coiled-coil-helix domain containing 2): implicated via orthology, IEA based on CHCHD2 (Hsa)
- Chchd2l3 (coiled-coil-helix-coiled-coil-helix domain containing protein 2-like 3): implicated via orthology, IEA based on CHCHD2 (Hsa), Chchd2 (Dme), MIX17 (Sce)

Identifier: DOID:0060214
Synonyms: FTDALS2
Parent terms: is a Frontotemporal Dementia and/or Amyotrophic Lateral Sclerosis
